Disease: pheochromocytoma/paraganglioma syndrome 7
Species: Mus musculus
Database: Alliance of Genome Resources disease annotations
Description: A paraganglioma characterized by the development of neuroendocrine neoplasms, known as paragangliomas that has material_basis_in heterozygous mutation in the DLST gene on chromosome 14q24.
Identifier: DOID:0061222
Synonyms: DLST-RELATED CONDITION; Paragangliomas 7; PGL7; PPGL7
Parent terms: is a Hereditary Paraganglioma-Pheochromocytoma Syndromes
Evidence codes: IEA electronic annotation

Associated genes (1):
- Dlst (dihydrolipoamide S-succinyltransferase): implicated via orthology, IEA based on DLST (Hsa)
